# embryonic digestive tract development (GO:0048566)

Organism: Drosophila melanogaster
Source: FlyEnrichr library GO Biological Process GeneRIF
Set type: genes linked to the term through PubMed papers that mention both

Genes (9):
192347, Cad99C, dpp, foi, FoxL1, Jarid2, Pngl, Rab11, shg
